# RNA-templated DNA biosynthetic process

Organism: Gallus gallus
Source: Gene Ontology annotations
Aspect: biological process
Evidence codes: IEA electronic annotation

A DNA biosynthetic process that uses RNA as a template for RNA-dependent DNA polymerases (e.g. reverse transcriptase) that synthesize the new strand.

Genes annotated directly: involved in, IEA (113):
- A0A3Q2UC66
- A0A3Q2UIC2
- A0A3Q2UPW6
- A0A3Q3A7P9
- A0A8V0WZG5
- A0A8V0X0A7
- A0A8V0X1Q9
- A0A8V0X4S9
- A0A8V0X4T8
- A0A8V0X5M5
- A0A8V0X5X9
- A0A8V0X645
- A0A8V0X6B7
- A0A8V0X6E3
- A0A8V0X712
- A0A8V0X900
- A0A8V0XDV3
- A0A8V0XFW7
- A0A8V0XHQ0
- A0A8V0XIR6
- A0A8V0XIV5
- A0A8V0XJ57
- A0A8V0XJ92
- A0A8V0XLS0
- A0A8V0XM72
- A0A8V0XNF0
- A0A8V0XQW6
- A0A8V0XSC3
- A0A8V0XSX5
- A0A8V0XT59
- A0A8V0XT67
- A0A8V0XTV7
- A0A8V0XU25
- A0A8V0XUQ8
- A0A8V0XUS9
- A0A8V0XVL7
- A0A8V0XW86
- A0A8V0XWV7
- A0A8V0XX97
- A0A8V0XXE2
- A0A8V0XYS0
- A0A8V0XYS6
- A0A8V0XZ87
- A0A8V0XZB9
- A0A8V0XZV9
- A0A8V0Y058
- A0A8V0Y0T7
- A0A8V0Y114
- A0A8V0Y1X7
- A0A8V0Y2K9
- A0A8V0Y3V3
- A0A8V0Y419
- A0A8V0Y8C3
- A0A8V0Y8J2
- A0A8V0Y990
- A0A8V0Y9F3
- A0A8V0Y9Z3
- A0A8V0YA78
- A0A8V0YA88
- A0A8V0YBF1
- A0A8V0YDQ5
- A0A8V0YEQ8
- A0A8V0YET1
- A0A8V0YEU5
- A0A8V0YEU7
- A0A8V0YEY6
- A0A8V0YFA1
- A0A8V0YFZ5
- A0A8V0YG44
- A0A8V0YI70
- A0A8V0YIQ4
- A0A8V0YIX1
- A0A8V0YJC3
- A0A8V0YKF4
- A0A8V0YKI3
- A0A8V0YL38
- A0A8V0YLT9
- A0A8V0YLW0
- A0A8V0YME6
- A0A8V0YMG2
- A0A8V0YNK3
- A0A8V0YNX5
- A0A8V0YQW0
- A0A8V0YQY6
- A0A8V0YRP7
- A0A8V0YTQ0
- A0A8V0Z7W3
- A0A8V0Z880
- A0A8V0ZAU2
- A0A8V0ZH10
- A0A8V0ZIJ1
- A0A8V0ZN40
- A0A8V0ZP17
- A0A8V0ZRF6
- A0A8V0ZRZ0
- A0A8V0ZSY6
- A0A8V0ZUX4
- A0A8V0ZV91
- A0A8V1A1B0
- A0A8V1A2Z1
- A0A8V1A6P0
- A0A8V1AAV0
- LOC107052718 (endogenous retrovirus group K member 11 Pol protein)
- LOC112530482 (uncharacterized LOC112530482)
- LOC121107320 (endogenous retrovirus group K member 10 Gag polyprotein-like)
- LOC121108214 (uncharacterized LOC121108214)
- LOC121109412 (endogenous retrovirus group K member 25 Pol protein-like)
- LOC121110417 (uncharacterized LOC121110417)
- LOC770705 (envelope glycoprotein gp95-like)
- POLQ (DNA polymerase theta)
- RPP40 (ribonuclease P/MRP subunit p40)
- TERF2 (telomeric repeat binding factor 2)
- TERT (telomerase reverse transcriptase)

Further genes annotated to more specific terms (9):
TERF1, RAD50, HMBOX1, RPA1, ACD, POT1, XRCC5, PTGES3, DKC1

Identifier: GO:0006278
Synonyms: RNA-dependent DNA biosynthetic process
Parent terms: is a DNA biosynthetic process
Child terms with annotated genes: telomere maintenance via telomerase (10)
